# renal cysts and diabetes syndrome

Organism: Danio rerio
Source: Alliance of Genome Resources disease annotations
Evidence codes: IEA electronic annotation

A maturity-onset diabetes of the young characterized by abnormal renal development resuting in non-diabetic kidney disease and diabetes that has material basis in mutation in the HNF1B gene on chromosome 17q12.

Associated genes (2):
- hnf1ba (HNF1 homeobox Ba): implicated via orthology, IEA based on HNF1B (Hsa)
- hnf1bb (HNF1 homeobox Bb): implicated via orthology, IEA based on HNF1B (Hsa)

Identifier: DOID:0111101
Synonyms: ADTKD3; atypical familial juvenile hyperuricemic nephropathy; atypical FJHN; CAKUT WITH DIABETES; CONGENITAL ANOMALIES OF THE KIDNEY AND URINARY TRACT WITH DIABETES; familial hypoplastic glomerulocystic kidney
Parent terms: is a maturity-onset diabetes of the young; is a autosomal dominant tubulointerstitial kidney disease; is a cystic kidney disease; is a central nervous system disease
